# niflumic acid

Organism: Homo sapiens
Source: DSigDB
Evidence: ChEMBL activity

Targets (3):
- BAZ2B (bromodomain adjacent to zinc finger domain 2B): Potency 79432.8 nM
- CYP1A2 (cytochrome P450 family 1 subfamily A member 2): AC50 5011.87 nM
- GPR35 (G protein-coupled receptor 35)
